Organism: Nakaseomyces glabratus CBS 138
Source: Candida Genome Database phenotype annotations (part 7 of 9)
Aspect: observable

Genes whose perturbation gives this phenotype, continued:
- PDR17: null, haploid, systematic mutation set PMID:32819971
- PDR6: null, haploid, systematic mutation set PMID:32819971
- PDX1: null, haploid, systematic mutation set PMID:32819971
- PEA2 (Pea2p): null, haploid, systematic mutation set PMID:32819971
- PEP1: null, haploid, systematic mutation set PMID:32819971
- PEP12: null, haploid, systematic mutation set PMID:32819971
- PEP3: null, haploid, systematic mutation set PMID:32819971
- PEP4: null, haploid, systematic mutation set PMID:32819971
- PEP7: null, haploid, systematic mutation set PMID:32819971
- PEP8: null, haploid, systematic mutation set PMID:32819971
- PER1: null, haploid, systematic mutation set PMID:32819971
- PER33: null, haploid, systematic mutation set PMID:32819971
- PES4: null, haploid, systematic mutation set PMID:32819971
- PET100: null, haploid, systematic mutation set PMID:32819971
- PET111 (Pet111p): null, haploid, systematic mutation set PMID:32819971
- PET112: null, haploid, systematic mutation set PMID:32819971
- PET117: null, haploid, systematic mutation set PMID:32819971; null, haploid, classical genetics PMID:20381373
- PET122: null, haploid, systematic mutation set PMID:32819971
- PET123: null, haploid, systematic mutation set PMID:32819971
- PET127: null, haploid, systematic mutation set PMID:32819971
- PET130: null, haploid, systematic mutation set PMID:32819971
- PET18: null, haploid, systematic mutation set PMID:32819971
- PET191: null, haploid, systematic mutation set PMID:32819971
- PET20: null, haploid, systematic mutation set PMID:32819971
- PET309: null, haploid, systematic mutation set PMID:32819971
- PET494: null, haploid, systematic mutation set PMID:32819971
- PET54 (Pet54p): null, haploid, systematic mutation set PMID:32819971
- PET8: null, haploid, systematic mutation set PMID:32819971
- PET9: null, haploid, systematic mutation set PMID:32819971
- PEX1: null, haploid, systematic mutation set PMID:32819971
- PEX10: null, haploid, systematic mutation set PMID:32819971
- PEX11: null, haploid, systematic mutation set PMID:32819971
- PEX12: null, haploid, systematic mutation set PMID:32819971
- PEX13: null, haploid, systematic mutation set PMID:32819971
- PEX14: null, haploid, systematic mutation set PMID:32819971
- PEX15: null, haploid, systematic mutation set PMID:32819971
- PEX17: null, haploid, systematic mutation set PMID:32819971
- PEX19: null, haploid, systematic mutation set PMID:32819971
- PEX2: null, haploid, systematic mutation set PMID:32819971
- PEX21: null, haploid, systematic mutation set PMID:32819971
- PEX21B: null, haploid, systematic mutation set PMID:32819971
- PEX22: null, haploid, systematic mutation set PMID:32819971
- PEX23: null, haploid, systematic mutation set PMID:32819971
- PEX23B: null, haploid, systematic mutation set PMID:32819971
- PEX24: null, haploid, systematic mutation set PMID:32819971
- PEX25: null, haploid, systematic mutation set PMID:32819971
- PEX29: null, haploid, systematic mutation set PMID:32819971
- PEX3: null, haploid, systematic mutation set PMID:32819971; null, haploid, classical genetics PMID:19811500
- PEX32: null, haploid, systematic mutation set PMID:32819971
- PEX4: null, haploid, systematic mutation set PMID:32819971
- PEX5: null, haploid, systematic mutation set PMID:32819971
- PEX5B: null, haploid, systematic mutation set PMID:32819971
- PEX6: null, haploid, systematic mutation set PMID:32819971
- PEX7 (Pex7p): null, haploid, systematic mutation set PMID:32819971
- PEX8: null, haploid, systematic mutation set PMID:32819971
- PFA3 (palmitoyltransferase PFA3): null, haploid, systematic mutation set PMID:32819971
- PFA4: null, haploid, systematic mutation set PMID:32819971
- PFA5: null, haploid, systematic mutation set PMID:32819971
- PFD1 (prefolding complex chaperone subunit): null, haploid, systematic mutation set PMID:32819971
- PFF1: null, haploid, systematic mutation set PMID:32819971
- PFK1: null, haploid, systematic mutation set PMID:32819971
- PFK2: null, haploid, systematic mutation set PMID:32819971
- PFK26: null, haploid, systematic mutation set PMID:32819971
- PFK27: null, haploid, systematic mutation set PMID:32819971
- PFU1: null, haploid, systematic mutation set PMID:32819971
- PGA2: null, haploid, systematic mutation set PMID:32819971
- PGA52: null, haploid, systematic mutation set PMID:32819971
- PGC1: null, haploid, systematic mutation set PMID:32819971
- PGM1: null, haploid, systematic mutation set PMID:32819971
- PGM2: null, haploid, systematic mutation set PMID:32819971
- PGS1: null, haploid, systematic mutation set PMID:32819971; null, haploid, classical genetics PMID:18343926
- PHB1: null, haploid, systematic mutation set PMID:32819971
- PHB2: null, haploid, systematic mutation set PMID:32819971
- PHM1: null, haploid, systematic mutation set PMID:32819971
- PHM3: null, haploid, systematic mutation set PMID:32819971
- PHM4: null, haploid, systematic mutation set PMID:32819971
- PHM5: null, haploid, systematic mutation set PMID:32819971
- PHM7: null, haploid, systematic mutation set PMID:32819971
- PHM8: null, haploid, systematic mutation set PMID:32819971
- PHO13: null, haploid, systematic mutation set PMID:32819971
- PHO2: null, haploid, systematic mutation set PMID:32819971; null, haploid, classical genetics PMID:19332882
- PHO23: null, haploid, systematic mutation set PMID:32819971
- PHO4: null, haploid, classical genetics PMID:19332882; null, haploid, systematic mutation set PMID:32819971
- PHO8: null, haploid, systematic mutation set PMID:32819971
- PHO80: null, haploid, classical genetics PMID:19332882; null, haploid, systematic mutation set PMID:32819971
- PHO81: null, haploid, classical genetics PMID:19332882; null, haploid, systematic mutation set PMID:32819971
- PHO84: null, haploid, systematic mutation set PMID:32819971
- PHO86: null, haploid, systematic mutation set PMID:32819971
- PHO87: null, haploid, systematic mutation set PMID:32819971
- PHO88: null, haploid, systematic mutation set PMID:32819971
- PHO91: null, haploid, systematic mutation set PMID:32819971
- PHO92: null, haploid, systematic mutation set PMID:32819971
- PIB1: null, haploid, systematic mutation set PMID:32819971
- PIF1: null, haploid, systematic mutation set PMID:32819971
- PIG1: null, haploid, systematic mutation set PMID:32819971
- PIG2: null, haploid, systematic mutation set PMID:32819971
- PIH1: null, haploid, systematic mutation set PMID:32819971
- PIL1: null, haploid, systematic mutation set PMID:32819971
- PIM1: null, haploid, systematic mutation set PMID:32819971
- PIN2: null, haploid, systematic mutation set PMID:32819971
- PIN3: null, haploid, systematic mutation set PMID:32819971
- PIN4: null, haploid, systematic mutation set PMID:32819971
- PIR1: null, haploid, systematic mutation set PMID:32819971
- PIR2: null, haploid, systematic mutation set PMID:32819971
- PIR3: null, haploid, systematic mutation set PMID:32819971
- PIR4: null, haploid, systematic mutation set PMID:32819971
- PIR5: null, haploid, systematic mutation set PMID:32819971
- PKH2: null, haploid, systematic mutation set PMID:32819971
- PKH3: null, haploid, systematic mutation set PMID:32819971
- PKP1: null, haploid, systematic mutation set PMID:32819971
- PKP2: null, haploid, systematic mutation set PMID:32819971
- PKR1: null, haploid, systematic mutation set PMID:32819971
- PLB1: null, haploid, systematic mutation set PMID:32819971
- PLB2: null, haploid, systematic mutation set PMID:32819971
- PLB3: null, haploid, systematic mutation set PMID:32819971
- PLD1: null, haploid, systematic mutation set PMID:32819971
- PLN1: null, haploid, systematic mutation set PMID:32819971
- PLP1: null, haploid, systematic mutation set PMID:32819971
- PLP2: null, haploid, systematic mutation set PMID:32819971
- PMC1: null, haploid, systematic mutation set PMID:32819971
- PML1: null, haploid, systematic mutation set PMID:32819971
- PML39: null, haploid, systematic mutation set PMID:32819971
- PMP3: null, haploid, systematic mutation set PMID:32819971
- PMR1: null, haploid, systematic mutation set PMID:32819971
- PMS1: null, haploid, systematic mutation set PMID:32819971
- PMT2: null, haploid, systematic mutation set PMID:32819971
- PMT3: null, haploid, systematic mutation set PMID:32819971
- PMT4: null, haploid, systematic mutation set PMID:32819971
- PMT6: null, haploid, systematic mutation set PMID:32819971
- PMT7: null, haploid, systematic mutation set PMID:32819971
- PMU1: null, haploid, systematic mutation set PMID:32819971
- PMU2: null, haploid, systematic mutation set PMID:32819971; null, haploid, classical genetics PMID:20739710
- PMU3: null, haploid, systematic mutation set PMID:32819971
- PNC1: null, haploid, systematic mutation set PMID:32819971
- PNG1 (peptide-N4-(N-acetyl-beta-glucosaminyl)asparagine amidase): null, haploid, systematic mutation set PMID:32819971
- PNP1: null, haploid, systematic mutation set PMID:32819971
- PNS1: null, haploid, systematic mutation set PMID:32819971
- PNT1: null, haploid, systematic mutation set PMID:32819971
- POA1: null, haploid, systematic mutation set PMID:32819971
- POC4: null, haploid, systematic mutation set PMID:32819971
- POF1: null, haploid, systematic mutation set PMID:32819971
- POG1: null, haploid, systematic mutation set PMID:32819971
- POL32: null, haploid, systematic mutation set PMID:32819971
- POL4: null, haploid, systematic mutation set PMID:32819971
- POM152: null, haploid, systematic mutation set PMID:32819971
- POM33: null, haploid, systematic mutation set PMID:32819971
- POM34 (Pom34p): null, haploid, systematic mutation set PMID:32819971
- POP2: null, haploid, systematic mutation set PMID:32819971
- POP6: null, haploid, systematic mutation set PMID:32819971
- POP8: null, haploid, systematic mutation set PMID:32819971
- POR1: null, haploid, systematic mutation set PMID:32819971
- POS5: null, haploid, systematic mutation set PMID:32819971
- POT1: null, haploid, systematic mutation set PMID:32819971
- POX1-3: null, haploid, systematic mutation set PMID:32819971
- PPA2: null, haploid, systematic mutation set PMID:32819971
- PPE1: null, haploid, systematic mutation set PMID:32819971
- PPG1: null, haploid, systematic mutation set PMID:32819971
- PPH3: null, haploid, systematic mutation set PMID:32819971
- PPM1: null, haploid, systematic mutation set PMID:32819971
- PPM2: null, haploid, systematic mutation set PMID:32819971
- PPN2: null, haploid, systematic mutation set PMID:32819971
- PPR1: null, haploid, classical genetics PMID:24657903; null, haploid, systematic mutation set PMID:32819971
- PPS1: null, haploid, systematic mutation set PMID:32819971
- PPT1: null, haploid, systematic mutation set PMID:32819971
- PPT2: null, haploid, systematic mutation set PMID:32819971
- PPX1: null, haploid, systematic mutation set PMID:32819971
- PPZ1: null, haploid, systematic mutation set PMID:32819971
- PPZ2: null, haploid, systematic mutation set PMID:32819971
- PRB1: null, haploid, systematic mutation set PMID:32819971
- PRD1: null, haploid, systematic mutation set PMID:32819971
- PRE9: null, haploid, systematic mutation set PMID:32819971
- PRK1: null, haploid, systematic mutation set PMID:32819971
- PRM1: null, haploid, systematic mutation set PMID:32819971
- PRM10: null, haploid, systematic mutation set PMID:32819971
- PRM15: null, haploid, systematic mutation set PMID:32819971
- PRM4: null, haploid, systematic mutation set PMID:32819971
- PRM6: null, haploid, systematic mutation set PMID:32819971
- PRO1: null, haploid, systematic mutation set PMID:32819971
- PRP28: null, haploid, systematic mutation set PMID:32819971
- PRP45: null, haploid, systematic mutation set PMID:32819971
- PRR1: null, haploid, systematic mutation set PMID:32819971
- PRS2: null, haploid, systematic mutation set PMID:32819971
- PRS5: null, haploid, systematic mutation set PMID:32819971
- PRX1: null, haploid, systematic mutation set PMID:32819971
- PRY2: null, haploid, systematic mutation set PMID:32819971
- PSA1: null, haploid, systematic mutation set PMID:32819971
- PSD2: null, haploid, systematic mutation set PMID:32819971
- PSG1: null, haploid, systematic mutation set PMID:32819971
- PSH1: null, haploid, systematic mutation set PMID:32819971
- PSK1: null, haploid, systematic mutation set PMID:32819971
- PSO2: null, haploid, systematic mutation set PMID:32819971
- PSP1 (Psp1p): null, haploid, systematic mutation set PMID:32819971
- PSP2: null, haploid, systematic mutation set PMID:32819971
- PSR1: null, haploid, systematic mutation set PMID:32819971
- PSR2: null, haploid, systematic mutation set PMID:32819971
- PST1 (Pst1p): null, haploid, systematic mutation set PMID:32819971
- PST2: null, haploid, systematic mutation set PMID:32819971; null, haploid, classical genetics PMID:33630938
- PST3: null, haploid, systematic mutation set PMID:32819971; null, haploid, classical genetics PMID:33630938
- PSY2 (Psy2p): null, haploid, systematic mutation set PMID:32819971
- PSY3: null, haploid, systematic mutation set PMID:32819971
- PSY4: null, haploid, systematic mutation set PMID:32819971
- PTC1: null, haploid, systematic mutation set PMID:32819971
- PTC2: null, haploid, systematic mutation set PMID:32819971
- PTC4: null, haploid, systematic mutation set PMID:32819971
- PTC5: null, haploid, systematic mutation set PMID:32819971
- PTC6: null, haploid, systematic mutation set PMID:32819971
- PTC7: null, haploid, systematic mutation set PMID:32819971
- PTH1: null, haploid, systematic mutation set PMID:32819971
- PTH2: null, haploid, systematic mutation set PMID:32819971
- PTH4: null, haploid, systematic mutation set PMID:32819971
- PTK2: null, haploid, systematic mutation set PMID:32819971
- PTM1: null, haploid, systematic mutation set PMID:32819971
- PTP1: null, haploid, systematic mutation set PMID:32819971
- PTP2: null, haploid, systematic mutation set PMID:32819971
- PTP3: null, haploid, systematic mutation set PMID:32819971
- PTR2: null, haploid, systematic mutation set PMID:32819971
- PTR3: null, haploid, systematic mutation set PMID:32819971
- PUB1: null, haploid, systematic mutation set PMID:32819971
- PUF2: null, haploid, systematic mutation set PMID:32819971
- PUF3: null, haploid, systematic mutation set PMID:32819971
- PUF4: null, haploid, systematic mutation set PMID:32819971
- PUF6: null, haploid, systematic mutation set PMID:32819971
- PUN1 (Pun1p): null, haploid, systematic mutation set PMID:32819971
- PUP1: null, haploid, systematic mutation set PMID:32819971
- PUS2: null, haploid, systematic mutation set PMID:32819971
- PUS4 (pseudouridine synthase PUS4): null, haploid, systematic mutation set PMID:32819971
- PUS5: null, haploid, systematic mutation set PMID:32819971
- PUS6: null, haploid, systematic mutation set PMID:32819971
- PUS7: null, haploid, systematic mutation set PMID:32819971
- PUS9: null, haploid, systematic mutation set PMID:32819971
- PUT1: null, haploid, systematic mutation set PMID:32819971
- PUT2: null, haploid, systematic mutation set PMID:32819971
- PUT3: null, haploid, classical genetics PMID:24657903; null, haploid, systematic mutation set PMID:32819971
- PUT4: null, haploid, systematic mutation set PMID:32819971
- PUT7: null, haploid, systematic mutation set PMID:32819971
- PWP5: null, haploid, systematic mutation set PMID:32819971
- PWP6: null, haploid, systematic mutation set PMID:32819971
- PWP7: null, haploid, systematic mutation set PMID:32819971; null, haploid, classical genetics PMID:21726406
- PXA1: null, haploid, systematic mutation set PMID:32819971; null, haploid, classical genetics PMID:35038899
- PXA2: null, haploid, systematic mutation set PMID:32819971; null, haploid, classical genetics PMID:35038899
- PXL1 (Pxl1p): null, haploid, systematic mutation set PMID:32819971
- PXP1: null, haploid, systematic mutation set PMID:32819971
- PXP2 (Pxp2p): null, haploid, systematic mutation set PMID:32819971
- PXR1: null, haploid, systematic mutation set PMID:32819971
- PYC1: null, haploid, systematic mutation set PMID:32819971
- PYC2: null, haploid, systematic mutation set PMID:32819971
- PYK2: null, haploid, systematic mutation set PMID:32819971
- PYP1: null, haploid, systematic mutation set PMID:32819971
- QCR10: null, haploid, systematic mutation set PMID:32819971
- QCR2: null, haploid, systematic mutation set PMID:32819971
- QCR6 (ubiquinol--cytochrome-c reductase subunit 6): null, haploid, systematic mutation set PMID:32819971
- QCR7: null, haploid, systematic mutation set PMID:32819971
- QCR8: null, haploid, systematic mutation set PMID:32819971
- QCR9: null, haploid, systematic mutation set PMID:32819971
- QDR2: null, haploid, classical genetics PMID:23629708; null, haploid, systematic mutation set PMID:32819971
- QRI5: null, haploid, systematic mutation set PMID:32819971
- QRI7: null, haploid, systematic mutation set PMID:32819971
- RAD1 (ssDNA endodeoxyribonuclease RAD1): null, haploid, systematic mutation set PMID:32819971
- RAD10: null, haploid, systematic mutation set PMID:32819971
- RAD14 (DNA repair protein RAD14): null, haploid, systematic mutation set PMID:32819971
- RAD16 (DNA repair protein RAD16): null, haploid, systematic mutation set PMID:32819971
- RAD17: null, haploid, systematic mutation set PMID:32819971
- RAD18: null, haploid, systematic mutation set PMID:32819971
- RAD2: null, haploid, systematic mutation set PMID:32819971
- RAD23: null, haploid, systematic mutation set PMID:32819971
- RAD24: null, haploid, systematic mutation set PMID:32819971
- RAD26: null, haploid, systematic mutation set PMID:32819971
- RAD28: null, haploid, systematic mutation set PMID:32819971
- RAD30: null, haploid, systematic mutation set PMID:32819971
- RAD33: null, haploid, systematic mutation set PMID:32819971
- RAD34: null, haploid, systematic mutation set PMID:32819971
- RAD4: null, haploid, systematic mutation set PMID:32819971
- RAD5: null, haploid, systematic mutation set PMID:32819971
- RAD50: null, haploid, classical genetics PMID:27020939; null, haploid, systematic mutation set PMID:32819971
- RAD51: null, haploid, systematic mutation set PMID:32819971
- RAD52: null, haploid, systematic mutation set PMID:32819971
- RAD54: null, haploid, systematic mutation set PMID:32819971
- RAD55: null, haploid, systematic mutation set PMID:32819971
- RAD57: null, haploid, systematic mutation set PMID:32819971
- RAD59: null, haploid, systematic mutation set PMID:32819971
- RAD6: null, haploid, systematic mutation set PMID:32819971; null, haploid, classical genetics PMID:40850399
- RAD61: null, haploid, systematic mutation set PMID:32819971
- RAD7: null, haploid, systematic mutation set PMID:32819971
- RAD9 (chromatin-binding protein RAD9): null, haploid, systematic mutation set PMID:32819971
- RAI1: null, haploid, systematic mutation set PMID:32819971
- RAM1 (protein farnesyltransferase): null, haploid, systematic mutation set PMID:32819971
- RAS1: null, haploid, systematic mutation set PMID:32819971
- RAV1: null, haploid, systematic mutation set PMID:32819971
- RAV2: null, haploid, systematic mutation set PMID:32819971
- RAX1: null, haploid, systematic mutation set PMID:32819971
- RAX2: null, haploid, systematic mutation set PMID:32819971
- RBD2: null, haploid, systematic mutation set PMID:32819971
- RBG2: null, haploid, systematic mutation set PMID:32819971
- RBH2: null, haploid, systematic mutation set PMID:32819971
- RBK1: null, haploid, systematic mutation set PMID:32819971
- RBL2: null, haploid, systematic mutation set PMID:32819971
- RBP95: null, haploid, systematic mutation set PMID:32819971
- RBS1: null, haploid, systematic mutation set PMID:32819971
- RBX1: null, haploid, systematic mutation set PMID:32819971
- RCF1: null, haploid, systematic mutation set PMID:32819971
- RCF2: null, haploid, systematic mutation set PMID:32819971
- RCF3: null, haploid, systematic mutation set PMID:32819971
- RCH1: null, haploid, systematic mutation set PMID:32819971
- RCI50: null, haploid, systematic mutation set PMID:32819971
- RCK2: null, haploid, systematic mutation set PMID:32819971
- RCM1: null, haploid, systematic mutation set PMID:32819971
- RCN1: null, haploid, classical genetics PMID:22093746; null, haploid, systematic mutation set PMID:32819971
- RCN2: null, haploid, classical genetics PMID:22093746; null, haploid, systematic mutation set PMID:32819971
- RCO1: null, haploid, systematic mutation set PMID:32819971
- RCR2: null, haploid, systematic mutation set PMID:32819971
- RCT1: null, haploid, systematic mutation set PMID:32819971
- RCY1: null, haploid, systematic mutation set PMID:32819971
- RDH54: null, haploid, systematic mutation set PMID:32819971
- RDI1: null, haploid, systematic mutation set PMID:32819971
- RDL1: null, haploid, systematic mutation set PMID:32819971
- RDL2: null, haploid, systematic mutation set PMID:32819971
- RDS2: null, haploid, systematic mutation set PMID:32819971; null, haploid, classical genetics PMID:24657903
- RDS3: null, haploid, systematic mutation set PMID:32819971
- REB1: null, haploid, systematic mutation set PMID:32819971
- REC102: null, haploid, systematic mutation set PMID:32819971
- REC107: null, haploid, systematic mutation set PMID:32819971
- REC114: null, haploid, systematic mutation set PMID:32819971
- REC8: null, haploid, systematic mutation set PMID:32819971
- REH1: null, haploid, systematic mutation set PMID:32819971
- REI1 (Rei1p): null, haploid, systematic mutation set PMID:32819971
- RER1: null, haploid, systematic mutation set PMID:32819971
- RET2 (coatomer subunit delta): null, haploid, systematic mutation set PMID:32819971
- REV1: null, haploid, systematic mutation set PMID:32819971
- REV3: null, haploid, systematic mutation set PMID:32819971
- REV7: null, haploid, systematic mutation set PMID:32819971
- REX2: null, haploid, systematic mutation set PMID:32819971
- REX3: null, haploid, systematic mutation set PMID:32819971
- REX4: null, haploid, systematic mutation set PMID:32819971
- RFM1: null, haploid, systematic mutation set PMID:32819971
- RFS1: null, haploid, systematic mutation set PMID:32819971; null, haploid, classical genetics PMID:33630938
- RFU1: null, haploid, systematic mutation set PMID:32819971
- RFX1 (Rfx1p): null, haploid, systematic mutation set PMID:32819971
- RGA1: null, haploid, systematic mutation set PMID:32819971
- RGA2: null, haploid, systematic mutation set PMID:32819971
- RGD2: null, haploid, systematic mutation set PMID:32819971
- RGI1: null, haploid, systematic mutation set PMID:32819971
- RGI2: null, haploid, systematic mutation set PMID:32819971
- RGL1: null, haploid, systematic mutation set PMID:32819971
- RGS2: null, haploid, systematic mutation set PMID:32819971
- RGT1: null, haploid, systematic mutation set PMID:32819971
- RGT2: null, haploid, systematic mutation set PMID:32819971
- RHO2: null, haploid, systematic mutation set PMID:32819971
- RHO4: null, haploid, systematic mutation set PMID:32819971
- RHO5: null, haploid, systematic mutation set PMID:32819971
- RHR2: null, haploid, systematic mutation set PMID:32819971
- RIB1: null, haploid, classical genetics PMID:35308400
- RIB2: null, haploid, systematic mutation set PMID:32819971
- RIE1: null, haploid, systematic mutation set PMID:32819971
- RIF1: null, haploid, classical genetics PMID:18836091; null, haploid, classical genetics PMID:15686569; null, haploid, systematic mutation set PMID:32819971
- RIM1: null, haploid, systematic mutation set PMID:32819971
- RIM101: null, haploid, systematic mutation set PMID:32819971
- RIM13: null, haploid, systematic mutation set PMID:32819971
- RIM15: null, haploid, systematic mutation set PMID:32819971
- RIM20 (Rim20p): null, haploid, systematic mutation set PMID:32819971
- RIM21: null, haploid, systematic mutation set PMID:32819971
- RIM4: null, haploid, systematic mutation set PMID:32819971
- RIM8: null, haploid, systematic mutation set PMID:32819971
- RIM9: null, haploid, systematic mutation set PMID:32819971
- RIP1: null, haploid, systematic mutation set PMID:32819971
- RKM1: null, haploid, systematic mutation set PMID:32819971
- RKM2 (protein-lysine N-methyltransferase): null, haploid, systematic mutation set PMID:32819971
- RKM3: null, haploid, systematic mutation set PMID:32819971
- RKM5: null, haploid, systematic mutation set PMID:32819971
- RKR1: null, haploid, systematic mutation set PMID:32819971
- RLM1: null, haploid, systematic mutation set PMID:32819971
- RMD1: null, haploid, systematic mutation set PMID:32819971
- RMD5: null, haploid, systematic mutation set PMID:32819971
- RMD8: null, haploid, systematic mutation set PMID:32819971
- RMD9: null, haploid, systematic mutation set PMID:32819971
- RME1: null, haploid, systematic mutation set PMID:32819971
- RML2: null, haploid, systematic mutation set PMID:32819971
- RMR1: null, haploid, systematic mutation set PMID:32819971
- RMS1: null, haploid, systematic mutation set PMID:32819971
- RMT2: null, haploid, systematic mutation set PMID:32819971
- RNH1: null, haploid, systematic mutation set PMID:32819971
- RNH35: null, haploid, systematic mutation set PMID:32819971
- RNH70: null, haploid, systematic mutation set PMID:32819971
- RNQ1: null, haploid, systematic mutation set PMID:32819971
- RNY1: null, haploid, systematic mutation set PMID:32819971
- ROA1: null, haploid, systematic mutation set PMID:32819971; null, haploid, classical genetics PMID:35038899
- ROD1: null, haploid, systematic mutation set PMID:32819971
- ROG1: null, haploid, systematic mutation set PMID:32819971
- ROG3: null, haploid, systematic mutation set PMID:32819971
- ROQ1: null, haploid, systematic mutation set PMID:32819971
- ROT2: null, haploid, systematic mutation set PMID:32819971
- ROX1: null, haploid, systematic mutation set PMID:32819971
- ROY1: null, haploid, systematic mutation set PMID:32819971
- RPA14: null, haploid, systematic mutation set PMID:32819971
- RPA34: null, haploid, systematic mutation set PMID:32819971
- RPB9: null, haploid, systematic mutation set PMID:32819971
- RPD3: null, haploid, classical genetics PMID:33318139; null, haploid, systematic mutation set PMID:32819971
- RPH1: null, haploid, systematic mutation set PMID:32819971
- RPI1: null, haploid, systematic mutation set PMID:32819971
- RPL24A: null, haploid, systematic mutation set PMID:32819971
- RPL26A: null, haploid, systematic mutation set PMID:32819971
- RPL29: null, haploid, systematic mutation set PMID:32819971
- RPL38: null, haploid, systematic mutation set PMID:32819971
- RPL9A: null, haploid, systematic mutation set PMID:32819971; null, haploid, classical genetics PMID:37358297
- RPL9B: null, haploid, classical genetics PMID:37358297; null, haploid, systematic mutation set PMID:32819971
- RPM2: null, haploid, systematic mutation set PMID:32819971
- RPN10: null, haploid, systematic mutation set PMID:32819971
- RPN13: null, haploid, systematic mutation set PMID:32819971
- RPN14: null, haploid, systematic mutation set PMID:32819971
- RPN4 (stress-regulated transcription factor RPN4): null, haploid, systematic mutation set PMID:32819971
- RPO41: null, haploid, systematic mutation set PMID:32819971
- RPP1A: null, haploid, systematic mutation set PMID:32819971
- RPP1B: null, haploid, systematic mutation set PMID:32819971
- RPR2: null, haploid, systematic mutation set PMID:32819971
- RPS14B: null, haploid, systematic mutation set PMID:32819971
- RPS1A: null, haploid, systematic mutation set PMID:32819971
- RPS22A: null, haploid, systematic mutation set PMID:32819971
- RPS25B: null, haploid, systematic mutation set PMID:32819971
- RPS28B: null, haploid, systematic mutation set PMID:32819971
- RPS6A: null, haploid, systematic mutation set PMID:32819971
- RPS6B: null, haploid, systematic mutation set PMID:32819971
- RPS9B: null, haploid, systematic mutation set PMID:32819971
- RQC1: null, haploid, systematic mutation set PMID:32819971
- RQC2: null, haploid, systematic mutation set PMID:32819971
- RQT4: null, haploid, systematic mutation set PMID:32819971
- RRD1: null, haploid, systematic mutation set PMID:32819971
- RRD2: null, haploid, systematic mutation set PMID:32819971
- RRF1: null, haploid, systematic mutation set PMID:32819971
- RRG1 (Rrg1p): null, haploid, systematic mutation set PMID:32819971
- RRG7: null, haploid, systematic mutation set PMID:32819971
- RRG8: null, haploid, systematic mutation set PMID:32819971
- RRI2: null, haploid, systematic mutation set PMID:32819971
- RRM3: null, haploid, systematic mutation set PMID:32819971
- RRN10 (Rrn10p): null, haploid, systematic mutation set PMID:32819971
- RRN5: null, haploid, systematic mutation set PMID:32819971
- RRP6: null, haploid, systematic mutation set PMID:32819971
- RRT12: null, haploid, systematic mutation set PMID:32819971
- RRT2: null, haploid, systematic mutation set PMID:32819971
- RRT5: null, haploid, systematic mutation set PMID:32819971
- RRT8: null, haploid, systematic mutation set PMID:32819971
- RSA3: null, haploid, systematic mutation set PMID:32819971
- RSB1: null, haploid, systematic mutation set PMID:32819971
- RSC1: null, haploid, systematic mutation set PMID:32819971
- RSC2: null, haploid, systematic mutation set PMID:32819971
- RSC3: null, haploid, classical genetics PMID:24657903
- RSC30 (Rsc30p): null, haploid, classical genetics PMID:24657903; null, haploid, systematic mutation set PMID:32819971
- RSC4: null, haploid, systematic mutation set PMID:32819971
- RSC8: null, haploid, systematic mutation set PMID:32819971

Phenotype: viable
The ability to grow under standard growth conditions. For S. cerevisiae, this means that visible colonies are formed from single cells on complete glucose medium (YPD) plates at 30 deg C under normal atmospheric conditions.
Identifier: APO:0000113
Parent terms: is a essentiality
